# HOXC11 (homeobox C11)

Organism: Homo sapiens
Source: TransmiR v3, ChIP-seq

Level 1: binding at a predicted promoter (1):
hsa-mir-12136

Level 2: binding at a promoter supported by high-throughput data (3):
- hsa-mir-4461
- hsa-mir-6723
- hsa-mir-4485
